Organism: Saccharomyces cerevisiae S288C
Source: Alliance of Genome Resources disease annotations
Evidence codes: IEA electronic annotation; IMP mutant phenotype; ISS sequence or structural similarity

Associated genes (29):
- ADE3 (trifunctional formate-tetrahydrofolate ligase/methenyltetrahydrofolate cyclohydrolase/methylenetetrahydrofolate dehydrogenase ADE3): marker via orthology, IEA based on MTHFD1 (Hsa) | implicated via orthology, IEA based on MTHFD1 (Hsa)
- ADE57 (bifunctional aminoimidazole ribotide synthase/glycinamide ribotide synthase): marker via orthology, IEA based on GART (Hsa)
- ADE8 (phosphoribosylglycinamide formyltransferase): marker via orthology, IEA based on GART (Hsa)
- ARC19 (Arc19p): marker via orthology, IEA based on ARPC4 (Hsa)
- ARP1 (actin-related protein 1): marker via orthology, IEA based on ACTR1A (Hsa)
- CUP9 (Cup9p): implicated, ISS based on PKNOX1 (Hsa) PMID:25860149
- CYS4 (cystathionine beta-synthase CYS4): implicated, IMP PMID:35743210; IMP PMID:36711154; ISS based on CBS (Hsa) PMID:30649339; 2 more
- DOP1 (Dop1p): implicated via orthology, IEA based on pad-1 (Cel)
- END3 (End3p): implicated via orthology, IEA based on Dap160 (Dme)
- GDI1 (Gdi1p): marker via orthology, IEA based on GDI2 (Hsa)
- HSP60 (chaperone ATPase HSP60): marker via orthology, IEA based on HSPD1 (Hsa)
- INP51 (phosphoinositide 5-phosphatase INP51): implicated via orthology, IEA based on Synj (Dme), unc-26 (Cel)
- INP52 (phosphatidylinositol-3-/phosphoinositide 5-phosphatase INP52): implicated via orthology, IEA based on Synj (Dme), unc-26 (Cel)
- INP53 (phosphatidylinositol-3-/phosphoinositide 5-phosphatase INP53): implicated via orthology, IEA based on Synj (Dme), unc-26 (Cel)
- IRS4 (Irs4p): implicated via orthology, IEA based on Dap160 (Dme)
- MET12 (methylenetetrahydrofolate reductase (NAD(P)H) MET12): implicated via orthology, IEA based on MTHFR (Hsa)
- MET13 (methylenetetrahydrofolate reductase (NAD(P)H) MET13): implicated via orthology, IEA based on MTHFR (Hsa)
- MIS1 (trifunctional formate-tetrahydrofolate ligase/methenyltetrahydrofolate cyclohydrolase/methylenetetrahydrofolate dehydrogenase MIS1): marker via orthology, IEA based on MTHFD1 (Hsa) | implicated via orthology, IEA based on MTHFD1 (Hsa)
- NPL3 (mRNA-binding protein NPL3): marker via orthology, IEA based on SRSF4 (Hsa)
- RAD3 (TFIIH/NER complex ATP-dependent 5'-3' DNA helicase subunit RAD3): marker via orthology, IEA based on ERCC2 (Hsa)
- RCN1 (Rcn1p): implicated via orthology, IEA based on rcan-1 (Cel)
- RPP0 (60S ribosomal protein uL10 RPP0): marker via orthology, IEA based on Rplp0 (Rno)
- SEC17 (alpha-soluble NSF attachment protein SEC17): marker via orthology, IEA based on NAPB (Hsa)
- SEC20 (Sec20p): marker via orthology, IEA based on BNIP1 (Hsa)
- SOD1 (superoxide dismutase SOD1): implicated via orthology, IEA based on SOD1 (Hsa)
- SPO20 (Spo20p): implicated via orthology, IEA based on SNAP25 (Hsa)
- SSL2 (TFIIH/NER complex ATPase/helicase subunit SSL2): marker via orthology, IEA based on ERCC3 (Hsa)
- TUB1 (alpha-tubulin TUB1): marker via orthology, IEA based on TUBA1A (Hsa)
- TUB3 (alpha-tubulin TUB3): marker via orthology, IEA based on TUBA1A (Hsa)

Further genes annotated to more specific terms (2):
GAT1, GZF3

Disease: Down syndrome
A chromosomal duplication syndrome that is characterized by flat-looking facial features and weak muscle tone (hypotonia) in infancy and is caused by trisomy of all or a critical portion of chromosome 21 and is associated with intellectual disability.
Identifier: DOID:14250
Synonyms: 47,XX,+21; 47,XY,+21; complete trisomy 21 syndrome; Down's syndrome; Down's syndrome - trisomy 21; Downs syndrome
Parent terms: is a intellectual disability; is a Trisomy; is a Multiple Abnormalities
Child terms with annotated genes: transient myeloproliferative syndrome (2); myeloid leukemia associated with Down Syndrome (2)
